GO term: regulation of Fc receptor mediated stimulatory signaling pathway
Species: Homo sapiens
Database: Gene Ontology annotations
Description: Any process that modulates the rate, frequency or extent of the Fc receptor mediated stimulatory signaling pathway..
Identifier: GO:0060368
Synonyms: regulation of Fc receptor mediated stimulatory signalling pathway
Parent terms: is a regulation of signal transduction; is a regulation of immune response
Regulates: regulates Fc receptor mediated stimulatory signaling pathway
Child terms with annotated genes: positive regulation of Fc receptor mediated stimulatory signaling pathway (6); negative regulation of Fc-gamma receptor signaling pathway involved in phagocytosis (1)
Aspect: biological process
Evidence codes: IBA biological aspect of ancestor; IEA electronic annotation; ISS sequence or structural similarity

Genes annotated directly (3):
- PLSCR1 (phospholipid scramblase 1): involved in, ISS
- CSK (C-terminal Src kinase): involved in, IBA; IEA
- CD47 (CD47 molecule): involved in, ISS (part of negative regulation of immune effector process; part of negative regulation of phagocytosis; occurs in microglial cell; part of negative regulation of immune effector process; part of negative regulation of phagocytosis) PMID:21401967

Further genes annotated to more specific terms (7):
- LYN (LYN proto-oncogene, Src family tyrosine kinase)
- CD226 (CD226 molecule)
- APPL2 (adaptor protein, phosphotyrosine interacting with PH domain and leucine zipper 2)
- APPL1 (adaptor protein, phosphotyrosine interacting with PH domain and leucine zipper 1)
- PTPRC (protein tyrosine phosphatase receptor type C)
- PTPRJ (protein tyrosine phosphatase receptor type J)
- RAP1A (RAP1A, member of RAS oncogene family)
